Organism: Macaca mulatta
Source: Gene Ontology annotations
Aspect: biological process
Evidence codes: IBA biological aspect of ancestor; IEA electronic annotation

Genes annotated directly (2):
- BLOC1S6 (biogenesis of lysosomal organelles complex 1 subunit 6): involved in, IBA; IEA
- RAB11A (RAB11A, member RAS oncogene family): involved in, IBA; IEA

Genes annotated directly: involved in, IEA (6):
BLOC1S3, GPR143, MREG, RAB11B, RAB17, RAB1A

GO term: melanosome transport
The directed movement of melanosomes into, out of or within a cell, or between cells, by means of some agent such as a transporter or pore.
Identifier: GO:0032402
Parent terms: is a melanosome localization; is a establishment of melanosome localization; is a pigment granule transport
